Organism: Homo sapiens
Source: Human Phenotype Ontology gene annotations

Genes with this phenotype in their diseases (17):
- ATP6AP1 (ATPase H+ transporting accessory protein 1): immunodeficiency 47 (OMIM:300972, 1/1)
- ATP6AP2 (ATPase H+ transporting accessory protein 2): congenital disorder of glycosylation, type IIr (OMIM:301045)
- ATP6V1E1 (ATPase H+ transporting V1 subunit E1): autosomal recessive cutis laxa type 2C (OMIM:617402, 2/2)
- B4GALT1 (beta-1,4-galactosyltransferase 1): B4GALT1-CDG (ORPHA:79332, very frequent)
- CAMLG (calcium modulating ligand): congenital disorder of glycosylation, type IIz (OMIM:620201, 1/1)
- COG1 (component of oligomeric golgi complex 1): COG1-congenital disorder of glycosylation (OMIM:611209, 2/2); COG1-CDG (ORPHA:263508, frequent)
- COG4 (component of oligomeric golgi complex 4): COG4-CDG (ORPHA:263501, frequent); COG4-congenital disorder of glycosylation (OMIM:613489, 1/1)
- COG5 (component of oligomeric golgi complex 5): COG5-congenital disorder of glycosylation (OMIM:613612)
- COG6 (component of oligomeric golgi complex 6): COG6-congenital disorder of glycosylation (OMIM:614576, 8/9)
- COG7 (component of oligomeric golgi complex 7): COG7-congenital disorder of glycosylation (OMIM:608779, 4/4); COG7-CDG (ORPHA:79333, very frequent)
- COG8 (component of oligomeric golgi complex 8): COG8-congenital disorder of glycosylation (OMIM:611182, 3/3)
- GET4 (guided entry of tail-anchored proteins factor 4): congenital disorder of glycosylation, type IIy (OMIM:620200, 1/1)
- MAN1B1 (mannosidase alpha class 1B member 1): MAN1B1-CDG (ORPHA:397941, frequent)
- MGAT2 (alpha-1,6-mannosyl-glycoprotein 2-beta-N-acetylglucosaminyltransferase): MGAT2-congenital disorder of glycosylation (OMIM:212066, 3/3)
- SLC37A4 (solute carrier family 37 member 4): congenital disorder of glycosylation, type IIw (OMIM:619525, 9/9)
- SLC39A8 (solute carrier family 39 member 8): SLC39A8-CDG (ORPHA:468699, very frequent)
- VMA12 (vacuolar ATPase assembly factor VMA12): TMEM199-CDG (OMIM:616829, 7/7)

Phenotype: Type II transferrin isoform profile
Abnormal transferrin isoform profile consistent with a type II congenital disorder of glycosylation.
Identifier: HP:0012301
Synonyms: Abnormal isoelectric focusing of serum transferrin, type II pattern; Isoelectric focusing of serum transferrin consistent with CDG type II; Type 2 transferrin isoform profile
Parent terms: is a Abnormal isoelectric focusing of serum transferrin
